Gene list: Lymphedema
Species: Homo sapiens
Database: Harmonizome dataset DISEASES Text-mining Gene-Disease Association Evidence Scores 2025
Set type: disease
Association: gene-disease associations from automated text-mining of biomedical literature
Measurement: association by text-mining

Genes (495):
FLT4, VEGFC, FOXC2, LYVE1, CCBE1, SOX18, PROX1, GATA2, VEGFD, PDPN, GJC2, PECAM1, ITGA9, PIEZO1, ERBB2, ADAMTS2, GJA4, MAPK8IP1, KIF11, KDR, NRP2, ALB, PGR, CDH5, CELSR1,
CD34, POU3F1, ESR1, CD4, TEK, FAT4, ADAMTS3, TGFB1, CCL21, NR2F2, EPHB4, ANGPT2, INSM1, EFNB2, PTPRN, IL6, TNF, TIE1, PTPN14, IFNG, IL4, CALCRL, SYNGAP1, IL10, FLT1,
PTPRB, CLEC1B, CD8A, RAMP2, IL1B, IKBKG, PIK3CA, FGF2, AKT1, MTOR, RASA1, PTPRC, SOS1, CYP19A1, IL13, LCP2, NF1, PTPN11, TP53, FOXC1, ADM, CRP, BRCA1, SVEP1, ANGPT1,
FN1, SHOX, EGF, IL2, VEGFB, HGF, GJC1, PIEZO2, CD68, CCR7, SOX7, CNDP2, MYC, PLCG1, BRAF, ADAMTS14, GJA1, BRCA2, NRAS, ITGAM, INS, VCAM1, CXCL8, PIK3CG, KIT,
PIK3CD, CD274, RELN, CEBPA, RAMP3, NFATC1, FOXP3, PIK3CB, FGF7, IGF1, NRP1, ELN, VWF, ICAM1, DLL4, PGF, IL1A, ZNF274, IL5, FGF16, ZNF408, FGF10, SCN10A, CTNNB1, SOX17,
IL17A, FGF9, GDF2, DDX43, RUNX1, SRY, FGF22, FGF8, FGF17, PLXNA1, FGF18, FGF5, FGF6, FGF20, FGF3, EGFR, FGF4, RAMP1, ASXL1, LEP, HIF1A, SHANK3, ITGAX, MAPK3, KCNJ8,
CXCL12, CTLA4, ACKR2, NTRK1, NOS3, FAM111B, KRAS, ANKRD26, IFNA1, CXCR4, CCL2, HRAS, DDX41, CSF3, CSF2, SHOC2, GLMN, SEMA3A, ARAF, PDGFB, ADIPOQ, CCL19, MRC1, GAPDH, CLDN5,
CD44, TLR4, SAMD9L, NFKB1, ENG, SAMD9, PTEN, IFNA2, SRC, ACVR1, SYK, PDGFRB, FBXL7, CDKN2A, IL7, YIPF2, FGF13, CDH17, PXDN, MMP9, PXDNL, ACE, GATA3, NOTCH1, EMCN,
SCARB1, TLR2, CD19, ACKR4, MAP2K1, STAT3, RORC, IFNA17, MAPK8IP2, TSC2, GATA1, EDN1, ACTB, CCL27, IFNA6, IFNA13, SELE, IFNA4, IFNA16, SNRK, IFNA14, IFNA21, IFNA10, IFNA8, IFNA7,
IFNA5, MYH11, CAMTA1, TSPAN12, KRT7, SEMA3G, DOCK8, GJA5, NARS2, FOXO1, RABL2B, NARS1, ACVRL1, KRT20, SRP72, CCN2, MYH14, CD86, MTHFSD, GNA14, KRT14, LZTR1, ITGB1, SST, CDK4,
SOS2, EPN2, LIPN, FCGR3A, FCGR3B, TAC1, APLN, FABP4, CD40, CD36, PTGS2, APOE, JUN, FOXF1, ERVFRD-1, ERV3-1, CAGE1, STAG2, NCAM1, CCL5, ETV6, KLF2, PDGFRA, FOXL1, GPT,
CD163, EDAR, ATM, ARAP3, MUC1, SPRED1, TJP1, RHOA, ZFPM1, COL18A1, ETV2, CDH1, SCARB2, HBEGF, EPN3, LRP5, GJB2, KLK3, NFKB2, CEACAM5, FOLH1, LOX, POLE, PPARG, MMP2,
THY1, TIMP1, ERVW-1, RABL2A, SERPINE1, KRT19, SETBP1, IL3, SPI1, MDM2, CSF1, TGFBR1, PCSK5, CCR10, ITK, F3, CD40LG, AGGF1, SERPINA1, S1PR1, PIK3C3, CCR9, IL33, CCR8, GJB1,
RRAS, IL9, ADM2, CCL3, LGALS8, MME, CSF1R, SELL, GNAQ, GLA, BCL2, POMC, SMAD3, CCL17, MET, ACTA2, CD1C, WT1, THBS1, FGFR3, PLG, CXCR3, TNFSF11, CDC42, RASIP1,
PDCD1, STAT1, MAP2K2, LMO2, SBDS, ANGPT4, WAS, ESAM, IGFBP3, IFNGR1, LBR, KRIT1, CXCL10, SEMA3F, IL4R, CCM2, PDCD10, RAG2, KRT5, IRF8, TBX1, MMP1, LAPTM4A, DCHS1, CCND1,
SOX10, IL18, KNG1, C16orf95, BMP4, F2, ADAMTS4, TMEM100, TAL1, HSPG2, PLVAP, PLCG2, JAG1, CD80, MYD88, PDGFC, TFE3, CCR5, IL12RB1, TNFRSF1A, ITGA5, VIPAS39, TUBGCP4, PARP1, GJA10,
FGFR1, KLF4, CCL4, ELANE, WWTR1, CD1D, TMEM204, AGT, CHIT1, RETNLB, MAPK1, HEY2, EDARADD, SELP, CASP3, ANO1, CALM3, APLNR, FZD4, PF4, FOXL2, REL, TLR7, IL7R, NTAN1,
STAT6, TIMP2, AKR1C1, TMC8, CALML6, CALML4, TUBGCP6, CD5, CALML3, CALML5, HEY1, TNFRSF8, KITLG, CPT1A, FLT3, NDP, GNA11, CYP2A6, GNRH1, IL22, CDRT4, CHEK2, ALDH7A1, RETN, PF4V1,
REN, TSC1, IFNB1, GLB1, F11R, CAV1, VANGL2, FLT3LG, HLA-DQA1, RCBTB1, IDO1, GRB2, FGF1, GPX7, NT5E, PLXND1, NGF, CYP3A4, TLR9, GPT2, MMP3, GPX3, COL1A1, FURIN, TERT,
CD27, ARG1, TBX21, FBN1, CXCL1, GPX8, CD1A, B3GAT3, GPX6, SAGE1, EPHB2, KCNJ11, GPX5, AFP, SPRED2, CSH2, GATA4, IL15, FOXO3, SMAD2
